# osteoarthritis

Organism: Homo sapiens
Source: DISEASES (Jensen lab), knowledge channel; confidence from 1 to 5

An arthritis that has material basis in worn out cartilage located in joint.

Genes annotated directly: confidence 5, MedlinePlus (7):
- ALDH1A2 (aldehyde dehydrogenase 1 family member A2)
- ASTN2 (astrotactin 2)
- COL11A1 (collagen type XI alpha 1 chain)
- DOT1L (DOT1 like histone lysine methyltransferase)
- GDF5 (growth differentiation factor 5)
- MCF2L (MCF.2 cell line derived transforming sequence like)
- NCOA3 (nuclear receptor coactivator 3)

Identifier: DOID:8398
Synonyms: degenerative arthritides; Degenerative Arthritis; degenerative joint disease; DIPOA; GOA1; hypertrophic arthritis
Parent terms: is a rheumatic disease; is a arthritis; is a Diseases of the Aged
